Disease: partial central choroid dystrophy
Species: Rattus norvegicus
Database: Rat Genome Database disease ontology annotations
Identifier: DOID:9822
Synonyms: central areolar choroidal dystrophy; central areolar choroid dystrophy; partial central choroidal dystrophy
Parent terms: is a hereditary choroidal atrophy
Child terms with annotated genes: Central Areolar Choroidal Dystrophy 2 (1)
Evidence codes: ISS sequence or structural similarity

Genes annotated directly (1):
- Prph2 (peripherin 2): ISS from MouseDO
